Cuproptosis suppressors, FerrDb: gene and evidence
Organism: Homo sapiens
Each line gives the evidence, then the gene.

Negative hits. To identify the specific metabolic pathways that mediate copper toxicity, we performed genome-wide CRISPR-Cas9 loss-of-function screens to identify the genes involved in copper ionophore–induced death [MTF1 inhibits Cuproptosis; screened; PMID 35298263] -> MTF1
Negative hits. To identify the specific metabolic pathways that mediate copper toxicity, we performed genome-wide CRISPR-Cas9 loss-of-function screens to identify the genes involved in copper ionophore–induced death [GLS inhibits Cuproptosis; screened; PMID 35298263] -> GLS
Negative hits. To identify the specific metabolic pathways that mediate copper toxicity, we performed genome-wide CRISPR-Cas9 loss-of-function screens to identify the genes involved in copper ionophore–induced death [CDKN2A inhibits Cuproptosis; screened; PMID 35298263] -> CDKN2A
SIRT2 overexpression inhibited FDX1 m6A levels in METTL16-WT cells but not in METTL16-K229R or -K229E cells, indicating that SIRT2 inhibited METTL16 activity through METTL16-K229 lactylation (Fig. 6h, ​h,i).i). Furthermore, SIRT2 overexpression suppressed FDX1 protein levels (Fig. 6j), whereas SIRT2 knockdown and AGK2 treatment promoted FDX1 protein levels (Fig. 6k) [SIRT2 inhibits FDX1, FDX1 promotes Cuproptosis; validated; PMID 37863889] -> SIRT2
In vitro experiments demonstrated that ICC cells with siRNA-mediated knockdown of CD274 (PD-L1) and stimulation with elescomol-CuCl2 were prone to cuproptosis, and CD274-negative ICC cells could be defined as ICC cells prone to cuproptosis [CD274 inhibits FDX1, FDX1 promotes Cuproptosis; validated; PMID 37828105] -> CD274
ADM inhibits cell cuproptosis by downregulating FDX1 [ADM inhibits FDX1, FDX1 promotes Cuproptosis; validated; PMID 37698353] -> ADM
